GO term: podosome ring
Species: Rattus norvegicus
Database: Gene Ontology annotations
Description: The ring structure surrounding the podosome core, containing proteins such as vinculin and talin.
Identifier: GO:0061826
Parent terms: is a cellular anatomical structure; part of podosome
Aspect: cellular component
Evidence codes: IDA direct assay; ISO sequence orthology

Genes annotated directly (2):
- Arpc2 (actin related protein 2/3 complex, subunit 2): located in, IDA PMID:17224451
- Vcl (vinculin): located in, ISO
